Organism: Arabidopsis thaliana
Source: AGRIS AtRegNet

Unconfirmed direct targets, activated, PMID 25265867 (1):
VND7

Transcription factor: MYB43 (AT5G16600)
